Organism: Macaca mulatta
Source: Gene Ontology annotations
Aspect: biological process
Further genes annotated only to more specific terms: 369
Evidence codes: IEA electronic annotation

Genes annotated directly: involved in, IEA (6):
ABCG1, CD36, NKX3-1, PTGER4, TGFBR2, VPS4B

GO term: response to lipid
Any process that results in a change in state or activity of a cell or an organism (in terms of movement, secretion, enzyme production, gene expression, etc.) as a result of a lipid stimulus.
Identifier: GO:0033993
Parent terms: is a response to chemical
Child terms with annotated genes: response to lipid hydroperoxide (2); response to estradiol (30); response to lipopolysaccharide (144); response to retinoic acid (42); response to vitamin D (10); response to testosterone (4); response to triglyceride (1); response to prostaglandin (20); response to sterol (20); response to steroid hormone (97); response to fatty acid (21); cellular response to lipid (272); response to bile acid (6); response to dehydroepiandrosterone (1); response to forskolin (7); response to phorbol 13-acetate 12-myristate (3)
